# developmental and epileptic encephalopathy 13

Organism: Xenopus tropicalis
Source: Alliance of Genome Resources disease annotations
Evidence codes: IEA electronic annotation

A developmental and epileptic encephalopathy characterized by onset of intractable seizures in the first year of life with impaired development or developmental regression after seizure onset that has material basis in heterozygous mutation in the SCN8A gene on chromosome 12q13.

Associated genes (1):
- scn8a (sodium channel, voltage gated, type VIII alpha subunit): implicated via orthology, IEA based on SCN8A (Hsa), Scn8a (Mmu)

Identifier: DOID:0080445
Synonyms: DEE13; early infantile epileptic encephalopathy 13; EIEE13
Parent terms: is a early infantile epileptic encephalopathy; is a autosomal dominant disease; is a developmental and epileptic encephalopathy
